MEIS2 (Meis homeobox 2)
Homo sapiens, ChEA3 tissue library, lymphatic

Content: genes co-expressed with the factor in samples of this tissue

Co-expressed genes (300):
OR2T10, OR2T11, HCG4P8, BMP2K, RP11-438F14.10, IGKV1D-33, OR2AS1P, IGHV3-53, IGHG1, IGLV3-22, IGKV3D-11, OR2T35, NPAP1P6, IGHV1-69, KRTAP4-16, OR2G6, IGKV1-39, COL19A1, IGLL5, IMPDH1P11, OR4F2P, IGHV1-46, OR2AS2P, RPL41P2, RP3-359N14.1,
AC009022.1, TTN, OR2T29, ZNF318, AC016991.1, TBPL2, TRIO, IGHV3-16, MTCO1P28, FAM53B, RAD1P2, IGLV2-23, IGLV5-45, IGLV3-21, IGHV1-3, SNX29, IGHG4, HLA-DPB2, IGHV3-43, IGHG3, IGHGP, RP11-460N11.2, RP11-144H23.2, MICAL3, CH17-212P11.4,
OR2T34, BTBD6P1, CFLAR, RP1-315G1.1, TSPYL6, IGHV3-11, AP000769.1, LIMD1, RUFY4, PKNOX2, SETP11, PLLP, AC141272.1, NBPF9, YES1P1, AD000091.3, FCHSD2, TRIM56, AMZ1, ESR2, SLC9A7, PIK3C2B, IGLC3, CTC-436K13.4, NENFP2,
SIGLEC14, FBXW7, FAM168A, KRT19P2, ATP6V0CP1, CTD-2293H3.3, MTCL1, PNPLA7, CPEB2, OR2T3, MEF2C, IGHV3-64, ST3GAL2, ARID1B, RP11-497H16.5, LINGO3, IFI44L, ICOSLG, IGHV2-70, HLA-DQB3, TRAK1, IGLV1-40, CH17-224D4.1, RP11-381O7.3, IGHV1-17,
ZHX3, MS4A4E, MLYCD, AC002400.1, IGLV2-11, STX7, PARP14, YY1P1, ZDHHC4P1, RIC1, SMG1P7, SLC7A5P2, PRB4, RP11-460N20.3, SLC38A9, RP11-57A19.4, IL9RP3, UVRAG, FAM241A, LARGE1, IQSEC1, DMAC2L, GBGT1, EP400, USP12,
BBS5, EEF2K, FDPSP7, ANKRD18DP, POU2AF1, IGHV4-61, BICD1, NDUFB4P10, IGLV1-44, RP11-293A21.2, BTLA, SYNE3, GANC, IGHV3-38, WDFY4, XXBAC-BPG246D15.9, LINC01347, RELT, GRK3, KCNK12, CLIP2, NPHP3-ACAD11, HLA-V, RP11-534L6.3, OR7A19P,
RP11-10O17.1, NDUFB4P6, IGHV1-69-2, NLK, RP11-564A8.4, IGHV3-20, SAMD9L, CLCN6, INPP5A, TLR7, LRP2BP, XKR9, LRCH3, TBC1D8B, SETP21, ATOSA, PRRT3, SLCO5A1, SPDYE6, RP11-345P4.6, POLR2J3, PARP15, MS4A14, RP11-198M15.1, CH507-9B2.1,
GATAD1, ZNF680P1, CCNJP2, FGD2, MARCHF1, IGKV2D-40, CH17-262H11.1, XAF1, L3MBTL1, IGKV1D-8, MPRIP, GAD2, DENND4A, AC009286.1, OR2T5, RBM12B, IGHV3-25, CIITA, BTN2A2, RP11-98J23.1, RP13-128O4.3, SFT2D2, TCTN1, IGLV1-47, USP6NL,
RP11-1212A22.7, FMNL3, MIPOL1, DEXI, SOX10, RP11-81A1.8, BLOC1S6, SRGAP2B, ARF1P2, TP53INP1, MORC4, NUTM2D, HMBOX1, SRGAP2, CTD-2117L12.3, CCDC200, CCDC32, TMEM45A, AHDC1, SMG1, PPM1K, DLEU1, PRKCE, FP325331.1, RP5-1021I20.4,
IRS1, PTPN2P1, JADE3, LRRN2, EPN2, ZNF469, CHST12, ATP9B, FBXW8, TSC22D2, IGLV3-1, GNB4, IGHV3-33, IGLC2, KPNA5, RP11-192H23.4, PRR12, TAF1, PSPC1, MAPKAPK5, ZNF154, GRIN2A, PIGL, MNT, LRIG2,
HLA-DQA1, INO80, GPATCH2L, CHST2, CYSLTR1, SSPN, GTF2IP12, ZNF710, AP002381.2, BCL2L11, ATP2A1, NBPF20, HLA-L, SCAND2P, OGFRL1, ABCG1, SMURF1, MTND3P5, PTEN, NBEA, SPDYE10, MAGI2, CCDC141, CCSER1, TMEM131,
SPDYE15, RBM5, RP13-672B3.5, TPMTP2, BMF, RP11-146B14.1, FER1L4, LILRB1, ZSWIM8, ABO, COG8, RP11-124L9.2, KLC1, TEP1, WDR81, SYNGR1, MYCBP2, ATP10B, RP11-159H10.1, TTLL9, NAV3, RP11-438N5.4, GLS, HNRNPU, RPAP2
